Organism: Homo sapiens
Source: Probes & Drugs

Targets (4):
- CYP2C9 (cytochrome P450 family 2 subfamily C member 9): biochemical pActivity 5.14
- SIRT1 (sirtuin 1): biochemical pActivity 7.82
- SIRT2 (sirtuin 2): biochemical pActivity 8.0
- SIRT3 (sirtuin 3): biochemical pActivity 7.48

Compound: SIRT-IN-1
